ribonucleoside triphosphate catabolic process
Homo sapiens, Gene Ontology annotations

The chemical reactions and pathways resulting in the breakdown of a ribonucleoside triphosphate, a compound consisting of a nucleobase linked to a ribose sugar esterified with triphosphate on the sugar.

Identifier: GO:0009203
Synonyms: ribonucleoside triphosphate breakdown; ribonucleoside triphosphate catabolism; ribonucleoside triphosphate degradation
Parent terms: is a nucleoside phosphate catabolic process
Child terms with annotated genes: pyrimidine ribonucleoside triphosphate catabolic process (1)
Aspect: biological process
Evidence codes: IBA biological aspect of ancestor; IDA direct assay; IEA electronic annotation

Genes annotated directly (6):
- ENTPD2 (ectonucleoside triphosphate diphosphohydrolase 2): involved in, IDA PMID:10510450; IDA PMID:12888562; IDA PMID:16101300; IDA PMID:18404504; 2 more
- ENTPD7 (ectonucleoside triphosphate diphosphohydrolase 7): involved in, IBA
- ENTPD3 (ectonucleoside triphosphate diphosphohydrolase 3): involved in, IDA PMID:10231536; IDA PMID:11300774; IDA PMID:9675246; IBA; 1 more
- ENTPD4 (ectonucleoside triphosphate diphosphohydrolase 4): involved in, IBA
- ENTPD8 (ectonucleoside triphosphate diphosphohydrolase 8): involved in, IDA PMID:16752921; IDA PMID:17095758; IDA PMID:17603550; IBA; 1 more
- ENTPD1 (ectonucleoside triphosphate diphosphohydrolase 1): involved in, IBA
